# protein targeting to ER (GO:0045047)

Organism: Danio rerio
Source: FishEnrichr library GO Biological Process 2018
Set type: genes annotated to a Gene Ontology biological process

Genes (11):
pmm2, srp14, get3, sec61a1a, sec61a1b, spcs2, sgtb, srpra, spcs1, sec63, spcs3
